Organism: Rattus norvegicus
Source: Alliance of Genome Resources disease annotations
Evidence codes: IEA electronic annotation

Associated genes (1):
- Kcnv2 (potassium voltage-gated channel modifier subfamily V member 2): implicated via orthology, IEA based on KCNV2 (Hsa)

Disease: cone dystrophy with supernormal rod responses
A cone dystrophy that is characterized by onset in the first or second decade of life of very marked photophobia, myopia, reduced color vision along the red-green axis with relatively preserved tritan discrimination, and central scotomata with peripheral widespread sensitivity loss predominating in the superior visual field and that has material basis in homozygous or compound heterozygous mutation in the KCNV2 gene on chromosome 9p24.
Identifier: DOID:0081022
Synonyms: CDSRR; cone dystrophy with night blindness and supernormal rod responses, KCNV2-related; cone dystrophy with supernormal rod electroretinogram; KCNV2-related condition; KCNV2-RELATED DISORDERS; RCD3B
Parent terms: is a autosomal recessive disease; is a cone dystrophy
